Set: Class Iii Malocclusion
Species: Homo sapiens
Database: Harmonizome dataset DisGeNET Gene-Disease Associations
Link: https://www.disgenet.org/browser/0/1/0/C0399526
Set type: disease
Association: gene-disease associations curated from genetic association studies
Measurement: genetic association by data aggregation from genome-wide association and other genetic association studies

Genes (180):
TPRKB, CDH11, MYH3, AIP, PDE4D, CUL4B, CLCN4, AP1S2, RPS6KA3, POLDIP3, GRIA3, APC2, GUSB, PGAP3, KDM5C, IL1RAPL1, IDUA, FGFR2, CUL7, FLII, POGZ, SLC6A17, SNX3, EZH2, GHR,
CAV1, CLIC2, DEAF1, VEGFA, PHOX2B, NBPF8, MAGEL2, UBASH3B, ATAD3A, AIMP2, PYCR1, P4HTM, RPL10, ACTB, SUFU, RNF125, FLCN, SMS, MYH8, CALM3, ANKH, DOCK3, LRP4, COLQ, RECQL4,
IARS2, SOST, UBE3A, CALM2, TGM2, ERCC8, CAD, GNPTAB, ADAMTSL4, PHIP, ADGRL3, ATRX, PGAP2, GLB1, STEEP1, STAG2, PTCH2, TTN, UPF3B, PTEN, MSTO1, PTPN11, SH3PXD2B, AGA, RUSC2,
GALNS, NFIX, LRP5, AP4M1, ERCC6, ADAMTSL1, GPC3, RNF113A, KIF11, GJA1, NRXN1, PRKAR1A, KCNH1, TWIST2, COL2A1, DUSP6, ANKRD11, MAN2B1, PIGY, PIGO, ARHGAP21, HNF4A, TONSL, PQBP1, ACAN,
TXNL4A, BEST3, TGFB1, MATN1, NBPF9, IGF1, CA2, AGPAT2, EHMT1, OPHN1, FGF12, TAFAZZIN, FBN1, CHRNE, ANTXR1, INSR, SFRP4, PCGF2, APC, DYM, EPB41, PIGW, CAMKMT, FMR1, PAX3,
ADAMTS1, SOX18, KRIT1, SETD2, BSCL2, FGFR1, PIGL, TBC1D7, CACNA1G, SELENON, PIGV, GNAS, FGF20, HERC1, FOXG1, CALM1, SLC6A8, FOS, PTHLH, KPTN, TNFSF11, PTDSS1, PMM2, HNRNPK, HNF1B,
FGF23, NSD1, DNMT3A, SLC25A24, KDM6B, IHH, MYH7, RAF1, RUNX2, HS6ST2, GFPT1, SNAI1, LAMB2, PTCH1, IQSEC2, HERC2, SLC9A6, CAVIN1, OCRL, CNTNAP2, NHS, GPR101, GORAB, SMAD4, RAI1,
TNNI2, GPC4, POC1A, MYO1H, PPARG
